Gene list: Driver genes in MDS
Species: Homo sapiens
Database: IntOGen compendium of mutational cancer drivers
Parent terms: is a Cancer driver genes, all tumour types

Drivers (3):
- DNMT3A (DNA methyltransferase 3 alpha): loss of function, (13% of 23 samples, PCAWG_WGS_MYELOID_MPN)
- SH2B3 (SH2B adaptor protein 3): activating, (9% of 23 samples, PCAWG_WGS_MYELOID_MPN)
- TET2 (tet methylcytosine dioxygenase 2): loss of function, (13% of 23 samples, PCAWG_WGS_MYELOID_MPN)
